Set: Iga Glomerulonephritis
Species: Homo sapiens
Database: Harmonizome dataset DisGeNET Gene-Disease Associations
Description: A chronic form of glomerulonephritis characterized by deposits of predominantly immunoglobulin A in the mesangial area (glomerular mesangium). Deposits of complement C3 and immunoglobulin G are also often found. Clinical features may progress from asymptomatic hematuria to end-stage kidney disease. (Experimental Factor Ontology, EFO_0004194)
Link: https://www.disgenet.org/browser/0/1/0/C0017661
Set type: disease
Association: gene-disease associations curated from genetic association studies
Measurement: genetic association by data aggregation from genome-wide association and other genetic association studies

Genes (418):
SERPINB7, PRC1, MAPK3, ACTN4, CCR2, BCR, C5AR1, ACTB, CARD9, SLC43A3, IL5, MIF, TNFRSF1B, NOS2, AGT, EIF4G1, CFHR1, CXCL8, FOSB, C4BPA, CCND1, SLC3A1, MBP, PIK3CB, BID,
CNR1, VTCN1, CIB1, ACE2, RHOA, LAPTM5, BLK, SPN, CMA1, STAT1, MMP14, ELL2, EZR, KL, C1GALT1C1, CCL20, SCGB1A1, CD163, IL17A, IL1RN, FCGR3A, ST6GALNAC2, VEGFA, ANGPT2, MAP6,
CST3, MUC20, FABP1, ITGAM, VAV3, C1QA, NR3C1, HSPG2, FDX1, MEFV, HLA-A, UBE2K, IFNA13, IGFBP1, MMP2, ADD1, LOC102724971, IL1A, B4GALT7, HPSE, C1QB, NOTCH3, GDF15, GATA3, VIP,
FCRLB, PHLDB1, CCR6, LAMP3, IL4, OPTN, TIMELESS, FCRL3, APOM, MMP7, VSIG4, AVP, EDN1, TNC, CXCR2, HLA-DPA1, CLEC14A, TNFRSF6B, NEU1, IL1B, RBM45, PON1, CASP9, MBL2, MEST,
CD27, TGFA, SYNPO, HECW1, C3, CRK, EGFR, USP14, MTM1, CX3CR1, BDNF, COL4A5, TNF, CP, ST6GAL1, KLF6, PIGR, HLA-DRA, JAG1, VWF, LCN2, TIMP2, IGFBP7, TLR9, ALB,
CCL21, LPP, IFI27, FOSL1, RPS6KB1, TGFB1, NPHS2, IFIH1, CIB2, DDN, FASLG, DNMT1, LAIR1, YWHAZ, C4BPB, AHSA1, ARHGEF5, FN1, SMAD4, TIMP1, CRP, CD79A, IFNG, EPHX2, CD19,
KRT20, BMS1, WAS, PLAU, USP2, CHPF, CASP1, PIK3CA, IL23R, HLA-DQB1, CCR4, MYD88, C5, PIK3CG, CCL19, TPM1, DEFA3, TNS3, MUC1, HLA-DQA1, FCAR, TNFRSF12A, NGF, CD68, PLA2G7,
PSMB8, HMGB2, DCN, CCL5, ECM1, MPV17, FBN1, CDKN1B, FCGR3B, TNFSF12-TNFSF13, IRF5, PLA2G1B, TLR1, GNAO1, CD2AP, LRP2, TP53, PPP1R15A, LHFPL2, STAT4, IL22RA1, ACYP2, TLR4, FDCSP, PEBP4,
ATR, TOP1, ACOXL, MAN2B1, IL1R2, PTPRC, PCNA, ITGAX, CFHR5, MAPK14, DEFA5, PER2, SMN2, SMAD2, HLA-DPB1, AZU1, MTMR3, HAVCR1, PPARG, C2, CABIN1, LTBR, HLA-B, SYK, PTEN,
PTX3, TNFRSF10D, BLNK, WNK1, CORO1C, FOS, HMOX1, F2RL1, SPRY2, BCL2, CHGA, GPR183, GORASP1, PIK3CD, LPA, CFH, CASP3, CD86, POMC, GDE1, QTRT1, ANP32B, PXK, IL2, CD44,
TNFRSF13B, PDGFC, ENAH, FAS, IL22, NGFR, FCGR2B, NLRC5, STAT6, GOLGA2, BACH1, BGN, CCL2, LMAN1, ACCS, BCL2L1, ACE, SST, IKBKB, ELANE, VPS50, NTRK1, NPY, GRAP2, MYCT1,
LOC102723407, CYP21A2, MTR, PDE5A, CD55, MYH9, GAPDH, ABO, IL18, CASP8, IL21, MAPK1, SYT1, TNFSF13, AGTR2, ICAM1, CCR10, HELT, UBE2L3, PLAAT4, DKK3, INS, EPHB2, IL6, SELE,
CYP19A1, TNFSF14, B4GALT1, BEST1, CCL27, XCL1, TSLP, ADIPOQ, NR4A1, ACACA, IL16, SPG7, IL10, MX1, TLR10, NOTCH1, KIF15, CD63, NLRP3, APOBEC2, TNFSF13B, AGBL2, APOL1, CDKN1C, RGS1,
UBC, RNF19A, NOS3, GNB3, SERPINC1, SPP1, COL4A2, ADM, POSTN, CD46, HGF, CLU, CXCL1, DDR1, UBL4A, BSG, PLB1, AICDA, SOCS1, AGTR1, CD14, AIMP2, ADD2, IGF1, IL5RA,
RASGRP1, TLR3, SLC17A5, STT3A, FCGRT, JAK3, TLR2, JCHAIN, REN, PLA2R1, TFRC, EGF, FOSL2, ANKRD16, SMN1, VCAM1, MYOM2, PDGFB, PARP1, MTOR, CTNNB1, MT-ATP6, PDGFA, SNED1, POLDIP2,
HAVCR2, ID2, TXN, CCN2, IFNA1, MPDU1, NPPC, RHO, TRAF1, FOXP3, RAPGEF5, VPS51, SELL, SERPINE1, ALOX5, RELA, GNG2, LTA, AURKB, MMP9, C1GALT1, HLA-DQB2, VDR, NTN4, MPG,
UMOD, MERTK, FCGR2A, MS4A1, CYP11B2, CFHR3, APOE, CTLA4, PTH, TFF3, CD37, FOXM1, HORMAD2, CCR5, IGHMBP2, MS4A6A, HLA-DRB1, CD80
